Organism: Homo sapiens
Source: Probes & Drugs

Targets (5):
- CYP17A1 (cytochrome P450 family 17 subfamily A member 1): biochemical pActivity 7.01
- CYP11B2 (cytochrome P450 family 11 subfamily B member 2): biochemical pActivity 6.58; cellular pActivity 6.58
- CYP19A1 (cytochrome P450 family 19 subfamily A member 1): biochemical pActivity 6.18
- CYP11B1 (cytochrome P450 family 11 subfamily B member 1): biochemical pActivity 6.47; cellular pActivity 6.47
- CYP3A4 (cytochrome P450 family 3 subfamily A member 4): biochemical pActivity 6.27

Compound: PD181963
